Transcription factor: SVP (AT2G22540)
Species: Arabidopsis thaliana
Database: AGRIS AtRegNet

Unconfirmed direct targets, PMID 22268548 (2):
- AGL20 (AGAMOUS-like 20)
- FT (PEBP (phosphatidylethanolamine-binding protein) family protein)
